Organism: Homo sapiens
Source: Alliance of Genome Resources disease annotations
Evidence codes: IAGP association of genotype and phenotype

Associated genes (1):
- MAGT1 (magnesium transporter 1): implicated, IAGP

Disease: X-linked immunodeficiency with magnesium defect, Epstein-Barr virus infection, and neoplasia
A T cell deficiency that is characterized by CD4 lymphopenia, severe chronic viral infections, and defective T-lymphocyte activation in males and has material basis in X-linked inheritance of mutations in the gene encoding magnesium transporter-1 (MAGT1).
Identifier: DOID:0080319
Synonyms: XMEN
Parent terms: is a lymphoproliferative syndrome; is a X-linked recessive disease; is a disease of cellular proliferation; is a Epstein-Barr virus infectious disease; is a autoimmune disease; is a lymphopenia; is a combined T cell and B cell immunodeficiency
